# Neurogenic Urinary Bladder

Organism: Homo sapiens
Source: Enrichr library DisGeNET
Set type: genes associated with a disease
Resource: https://www.disgenet.org

Genes (12):
EBF3, GJA1, MNX1, PEX3, VANGL1, ERBB3, WFS1, NGF, ARNT2, GBE1, CHRM2, VPS11
